Organism: Homo sapiens
Source: ChEA3 tissue library, adipose
Content: genes co-expressed with the factor in samples of this tissue

Co-expressed genes (300):
RAD51, FBXO5, ZWILCH, UBE2T, RAD54L, TYMS, MELK, PBK, ZWINT, CEP55, NUF2, KIF11, RAD51AP1, CENPM, PLK4, SKA3, TCF19, CENPA, MCM4, CDCA8, RUMY3, KPNA2, CKAP2L, E2F1, CDK1,
PCNA, TROAP, DTL, WDHD1, BUB1, TRIP13, CDT1, CENPU, GINS2, KIF15, HASPIN, KNSTRN, DEPDC1, POLE2, CENPE, RUMY2, ARHGAP11A, UHRF1, E2F8, SPDL1, TTK, KDELR2, PTTG1, HMMR, SHCBP1,
CCNA2, NCAPG2, GTSE1, ORC1, FOXM1, KIFC1, RMI1, BUB1B, AC243687.1, PARPBP, KIF23, NEIL3, PIMREG, CDC20, GAPDH, FOXL2, CCNB2, KIF18A, PKMYT1, PAICS, MKI67, SACK1D, RAD54B, RIBC2, ATAD2,
UBE2C, RMI2, CDCA5, CDCA4, SMC4, NCAPG, C18orf54, MCM2, LMNB2, AURKA, NCAPD2, FANCA, PLK1, KIF2C, PRC1, RACGAP1, SPAG5, CENPO, LRRC59, TK1, MTFR2, PDIA3, CDC25A, CSE1L, EME1,
CKAP2, WRAP53, NEK2, CDC6, CENPS, TEDC2, ANLN, CKS2, MIS18A, CDCA7, QSOX2, GOLM1, ACTB, CIP2A, CENPK, FANCI, SLBP, MND1, THAP10, CKAP4, DBF4, MAD2L1, DSCC1, SMC2, TACC3,
IKBIP, ERCC6L, ANKRD2, RBBP8, CENPF, HDGF, ASF1B, ERLIN1, TPX2, HPDL, JPT1, HMGA1, UBE2S, POC1A, PRR11, KIF14, KIF20B, LRRC42, RRM2, HJURP, GPRIN1, KIF4A, DDIAS, HDAC2, BORA,
RP11-381E24.1, TLCD3A, CDC45, CCNE1, PLIN3, TUSC3, BLM, PSMD2, SLC7A1, CCDC34, CCT6A, H2AZ1, GMPS, MYBL2, ACTG1, CALU, NUFIP1, WDR1, CASP3, MCM6, FSTL1, KCTD17, ECT2, ATIC, TPI1,
WDR54, ERFE, DNMT1, CDCA2, RUMY4, TMEM171, RPL29P19, DIAPH3, POLQ, PGAM1, FEN1, COTL1, CENPW, KRT8P14, OXCT2P1, LOXL1, CENPH, RAD18, SRP72, RAN, TPM4, ATP5MC1P4, OXCT2, RELL2, PRAF2,
PPM1G, GMNN, ZNF732, ANKRD34A, CALR, ESPL1, MCM10, YWHAQ, RFC2, NIP7, DNAJB11, NUSAP1, C12orf75, CENPS-CORT, ERCC2, WNT5B, RP11-564D11.3, PRPF19, RFC5, SMS, ZFP69B, ZNF367, DLGAP5, S100A3, CHAMP1,
FOSL1, ITGA5, CHST14, ULBP1, TPBG, HMGB3, CDC25C, PHLDA2, STIL, DEPDC7, UCK2, ARSJ, PSRC1, EXO1, GANAB, CBX1, TICRR, CANT1, IGF2BP2, LYAR, NCS1, FOXL1, TOR1A, RRM1, POPDC1,
KNL1, TIMELESS, HSP90B1, C4orf46, TAF7L, ALDH18A1, FLNC, NPM1, TOP2A, TMPO, THOC3, LOXL2, P4HB, ULBP2, GOT2, CTPS1, SLC35F2, POLR3G, ADAM9, DDOST, CCDC89, CFAP184, MYDGF, FAM81A, NT5DC2,
DEPDC1B, PIGW, SLC16A3, NKRF, SEC61A1, PDIA5, PIP5K1A, PRKCA, MARVELD1, VEGFC, POGLUT3, ASPM, DYNC2I2, BASP1, FANCG, CREB3L1, TOMM34, MSANTD3, KIF18B, ERI1, CMTM1, CDK2AP1, DDAH1, PLEKHN1, VOPP1

Transcription factor: TFDP1 (transcription factor Dp-1)
